DNA replication, removal of RNA primer
Gallus gallus, Gene Ontology annotations

Removal of the Okazaki RNA primer from the lagging strand of replicating DNA, by a combination of the actions of DNA polymerase, DNA helicase and an endonuclease.

Identifier: GO:0043137
Synonyms: Okazaki initiator RNA removal
Parent terms: is a RNA catabolic process; part of DNA replication
Aspect: biological process
Evidence codes: IBA biological aspect of ancestor; IEA electronic annotation; ISS sequence or structural similarity

Genes annotated directly (3):
- DNA2 (DNA replication helicase/nuclease 2): involved in, IEA; ISS
- FEN1 (flap structure-specific endonuclease 1): involved in, IEA
- RNASEH1 (ribonuclease H1): involved in, IBA
